GO term: negative regulation of interleukin-1 beta production
Species: Macaca mulatta
Database: Gene Ontology annotations
Description: Any process that stops, prevents, or reduces the frequency, rate, or extent of interleukin-1 beta production.
Identifier: GO:0032691
Synonyms: down regulation of interleukin-1 beta production; down-regulation of interleukin-1 beta production; downregulation of interleukin-1 beta production; negative regulation of IL-1 beta production
Parent terms: is a regulation of interleukin-1 beta production; is a negative regulation of interleukin-1 production
Regulates: negatively regulates interleukin-1 beta production
Aspect: biological process
Evidence codes: IBA biological aspect of ancestor; IEA electronic annotation

Genes annotated directly (2):
- SERPINB1 (serpin family B member 1): involved in, IBA; IEA
- NLRP7 (NLR family pyrin domain containing 7): involved in, IBA; IEA

Genes annotated directly: involved in, IEA (17):
APOA1, ARRB2, CARD18, CD33, CPTP, ELF4, FFAR1, FFAR4, GHSR, GSTP1, IGF1, MEFV, PML, PYDC2, TNFAIP3, TREM2, ZC3H12A
